# GO0030246 carbohydrate binding

Organism: Homo sapiens
Source: miEAA, miRWalk GO mature

microRNAs (82):
hsa-let-7a-5p hsa-let-7b-5p hsa-let-7e-5p hsa-let-7i-5p hsa-miR-1-3p hsa-miR-101-3p hsa-miR-103a-3p hsa-miR-106b-5p hsa-miR-107 hsa-miR-10a-5p hsa-miR-122-5p hsa-miR-1226-3p hsa-miR-124-3p hsa-miR-125a-5p hsa-miR-125b-5p hsa-miR-128-3p hsa-miR-129-5p hsa-miR-1296-5p hsa-miR-142-3p hsa-miR-148b-3p hsa-miR-149-5p hsa-miR-155-5p hsa-miR-16-5p hsa-miR-17-3p hsa-miR-17-5p
hsa-miR-181a-5p hsa-miR-181b-5p hsa-miR-181c-5p hsa-miR-185-5p hsa-miR-18a-3p hsa-miR-18a-5p hsa-miR-192-5p hsa-miR-196a-5p hsa-miR-19b-3p hsa-miR-20a-5p hsa-miR-21-5p hsa-miR-214-3p hsa-miR-215-5p hsa-miR-221-3p hsa-miR-222-3p hsa-miR-23a-3p hsa-miR-23b-3p hsa-miR-24-3p hsa-miR-25-3p hsa-miR-26b-5p hsa-miR-27b-3p hsa-miR-296-3p hsa-miR-30a-5p hsa-miR-30b-5p hsa-miR-30e-5p
hsa-miR-32-5p hsa-miR-320a-3p hsa-miR-324-5p hsa-miR-328-3p hsa-miR-335-5p hsa-miR-340-5p hsa-miR-342-3p hsa-miR-346 hsa-miR-34a-5p hsa-miR-3619-5p hsa-miR-362-5p hsa-miR-374b-5p hsa-miR-375-3p hsa-miR-378a-3p hsa-miR-423-3p hsa-miR-424-3p hsa-miR-455-3p hsa-miR-484 hsa-miR-590-3p hsa-miR-615-3p hsa-miR-661 hsa-miR-7-5p hsa-miR-744-5p hsa-miR-766-3p hsa-miR-877-3p
hsa-miR-9-5p hsa-miR-92a-3p hsa-miR-93-3p hsa-miR-935 hsa-miR-98-5p hsa-miR-99a-5p hsa-miR-99b-3p
